Gene list: PMC5752491 F3
Species: Homo sapiens
Database: Enrichr library PFOCR Pathways 2023
Study: PMC5752491
Set type: genes read from a pathway figure of a published paper
Resource: https://pfocr.wikipathways.org/

Genes (25):
- APC (APC regulator of Wnt signaling pathway)
- ATM (ATM serine/threonine kinase)
- ATR (ATR checkpoint kinase)
- BUB3 (BUB3 mitotic checkpoint protein)
- CDC20 (cell division cycle 20)
- CDC45 (cell division cycle 45)
- CDC6 (cell division cycle 6)
- CDC7 (cell division cycle 7)
- CDK2 (cyclin dependent kinase 2)
- CDK7 (cyclin dependent kinase 7)
- INS (insulin)
- INS2
- MCM2 (minichromosome maintenance complex component 2)
- MCM3 (minichromosome maintenance complex component 3)
- MCM5 (minichromosome maintenance complex component 5)
- MCM7 (minichromosome maintenance complex component 7)
- ORC2 (origin recognition complex subunit 2)
- ORC3 (origin recognition complex subunit 3)
- ORC4 (origin recognition complex subunit 4)
- ORC6 (origin recognition complex subunit 6)
- PCNA (proliferating cell nuclear antigen)
- SKP2 (S-phase kinase associated protein 2)
- SMAD2 (SMAD family member 2)
- SMAD3 (SMAD family member 3)
- SMAD4 (SMAD family member 4)
